Gene list: Human mastadenovirus B capsid protein precursor pIIIa (gene: L1)
Species: Homo sapiens
Database: Enrichr library Virus-Host PPI P-HIPSTer 2020
Set type: human proteins that interact, or are predicted to interact, with a virus or viral protein
Resource: http://phipster.org/

Genes (21):
- YWHAG (tyrosine 3-monooxygenase/tryptophan 5-monooxygenase activation protein gamma)
- YWHAZ (tyrosine 3-monooxygenase/tryptophan 5-monooxygenase activation protein zeta)
- HSPA4 (heat shock protein family A (Hsp70) member 4)
- YWHAE (tyrosine 3-monooxygenase/tryptophan 5-monooxygenase activation protein epsilon)
- CTNNB1 (catenin beta 1)
- YWHAB (tyrosine 3-monooxygenase/tryptophan 5-monooxygenase activation protein beta)
- ESR1 (estrogen receptor 1)
- SRC (SRC proto-oncogene, non-receptor tyrosine kinase)
- STAT3 (signal transducer and activator of transcription 3)
- BAG3 (BAG cochaperone 3)
- UBC (ubiquitin C)
- GRB2 (growth factor receptor bound protein 2)
- SFN (stratifin)
- EP300 (EP300 lysine acetyltransferase)
- APP (amyloid beta precursor protein)
- BRCA1 (BRCA1 DNA repair associated)
- STAT1 (signal transducer and activator of transcription 1)
- TRIM28 (tripartite motif containing 28)
- YWHAH (tyrosine 3-monooxygenase/tryptophan 5-monooxygenase activation protein eta)
- ATM (ATM serine/threonine kinase)
- YWHAQ (tyrosine 3-monooxygenase/tryptophan 5-monooxygenase activation protein theta)
